microRNA set: Atrial Fibrillation
Species: Rattus norvegicus
Database: miEAA, miRWalk Diseases mature

microRNAs (1):
- rno-miR-328a-3p
